# auxotrophy (methionine)

Organism: Candida albicans SC5314
Source: Candida Genome Database phenotype annotations

Genes whose perturbation gives this phenotype (6):
- CBF1 (Cbf1p): null, homozygous diploid, classical genetics PMID:14659878
- MET: null, homozygous diploid, classical genetics PMID:6757662
- TRX1 (thioredoxin): null, homozygous diploid, classical genetics PMID:20679492
- MET1 (uroporphyrinogen-III C-methyltransferase): unspecified, unknown ploidy, classical genetics PMID:6358187; unspecified, unknown ploidy, classical genetics, later papers mention that this strain contains a met1 allele PMID:6754707
- MET6 (5-methyltetrahydropteroyltriglutamate-homocysteine S-methyltransferase): repressible, heterozygous diploid, classical genetics, expressed at a low level from the GAL1 promoter under glucose repression PMID:17935688
- MET15 (bifunctional cysteine synthase/O-acetylhomoserine aminocarboxypropyltransferase): null, homozygous diploid, classical genetics PMID:10992284

Parent terms: is a auxotrophy
